GO term: endothelin receptor activity
Species: Homo sapiens
Database: Gene Ontology annotations
Description: Combining with endothelin and transmitting the signal across the membrane by activating an associated G-protein; promotes the exchange of GDP for GTP on the alpha subunit of a heterotrimeric G-protein complex.
Identifier: GO:0004962
Parent terms: is a G protein-coupled peptide receptor activity
Aspect: molecular function
Evidence codes: IBA biological aspect of ancestor; IDA direct assay; IEA electronic annotation; IMP mutant phenotype; NAS non-traceable author statement

Genes annotated directly (3):
- FBXW7-AS1 (FBXW7 antisense RNA 1): enables, IDA PMID:24465725
- EDNRA (endothelin receptor type A): enables, NAS PMID:8611157; NAS PMID:9284755; IEA; IBA
- EDNRB (endothelin receptor type B): enables, IDA PMID:1713452; IMP PMID:19767294; IMP PMID:28236341; IEA; 1 more
